Relations of Homo sapiens ZNF575 in curated interaction databases, through Pathway Commons

ZNF575 interacts with CARD10 (IntAct/BioGRID) [PMID 32296183]; CYSRT1 (IntAct/BioGRID) [PMID 32296183]; HAP1 (IntAct/BioGRID) [PMID 32296183]; HNRNPK (IntAct/BioGRID) [PMID 32296183]; KHDRBS3 (IntAct/BioGRID) [PMID 32296183]; KRT40 (IntAct/BioGRID) [PMID 32296183]; KRTAP10-7 (IntAct/BioGRID) [PMID 32296183]; KRTAP10-8 (IntAct/BioGRID) [PMID 32296183]; KRTAP17-1 (IntAct/BioGRID) [PMID 32296183]; KRTAP2-3 (BioGRID) [PMID 32296183]; KRTAP2-4 (IntAct/BioGRID) [PMID 32296183]; KRTAP5-1 (IntAct/BioGRID) [PMID 32296183]; KRTAP6-3 (BioGRID) [PMID 32296183]; KRTAP9-2 (IntAct/BioGRID) [PMID 32296183]; KRTAP9-3 (IntAct/BioGRID) [PMID 32296183]; MAPK8IP3 (IntAct/BioGRID) [PMID 32296183]; MDFI (IntAct/BioGRID) [PMID 32296183]; MYF5 (IntAct/BioGRID) [PMID 32296183]; PICK1 (IntAct/BioGRID) [PMID 32296183]; SNX33 (IntAct/BioGRID) [PMID 32296183]; SPRED2 (IntAct/BioGRID) [PMID 32296183]; TNS2 (IntAct/BioGRID) [PMID 32296183]; TP53BP2 (BioGRID) [PMID 32296183]; TRIM41 (IntAct/BioGRID) [PMID 32296183]; ZNF526 (IntAct/BioGRID) [PMID 32296183].
ZNF575 interacts with ZRANB1 (IntAct/BioGRID) [PMID 32296183].